# G402_SOFT_TISSUE

Organism: Homo sapiens
Source: Harmonizome dataset CCLE Cell Line Proteomics
Set type: cell line
Association: gene-cell line associations by differential expression of genes across cell lines
Measurement: protein expression by mass spectrometry

Renal Cell Carcinoma cell line (Cancer Cell Line Encyclopedia)

Genes (311):
COX11, ARFGEF3, IMMT, PCDHB8, PTPRJ, KAT6A, COL2A1, CELSR2, OGFRL1, FBN2, ABLIM1, CLINT1, MLF1, JAM3, INO80C, GRAMD2B, LSM6, PFDN5, ACAP3, RAPGEF6, IFNAR1, PCGF6, DCUN1D3, PRUNE2, BCAR3,
UCHL1, CDH4, RASSF2, GRAMD1A, SCN11A, EIF4G1, ZBTB3, CCDC167, EPHA5, SLC37A2, F8A1, CAB39L, TSPO, SDCBP, MSANTD4, CALCOCO2, PRPSAP1, MRPS17, GAB1, PGAP6, MIMS1, CTH, AGK, FAM117A, APOE,
PLEKHA6, PPM1L, NUP188, SLC6A8, RBM6, UBL4A, CPPED1, GFM1, ZNF282, LYN, IFI16, UFM1, ATP6V1G1, ELAVL1, TAF15, IFT27, LYPLAL1, AIMP2, SUV39H2, PAPSS2, VPS35, RBM47, AZGP1, POTEF, DPY30,
PLPP6, MTRF1, UBA7, SLC27A3, RHOD, GPBP1L1, PRDX5, DSN1, PPP1R12C, HMGB1, MICOS10, WIZ, BACH2, CBFA2T3, LARP6, DSG2, NPRL2, SMARCA4, GBP1, PRPF4, PRKCQ, NUCB1, HBP1, CDC45, CSF1,
CUEDC2, ZFTRAF1, BOP1, TLE4, GSDMD, UGT1A10, RAB3GAP1, TAB1, UBE2D2, MTHFD2L, THOC1, AKR1A1, BIN1, TRMT6, LIMCH1, GNG5, THEM6, CDS1, VPS37C, UNG, PPIF, CCDC175, CHCHD1, ABHD14B, GATA6,
TAGLN2, KRT15, UBR4, APBB1IP, IVL, TRAF3IP3, MRPS6, ADAM15, ERICH1, GPC6, SYNM, AFAP1L2, SLC25A12, SUCLA2, CDCP1, RAP1GAP, DDHD1, SORBS1, USP5, HKDC1, DTWD2, NSD2, STK17B, TENT2, FAM234A,
TSTD1, MYO5C, CTTN, TFAP2B, PHF20, CLEC11A, FAM91A1, ENTR1, COPE, EIF4A1, FUBP1, TERF2IP, RCOR1, ADD2, NUP107, CCT8, PIGK, HMBOX1, FNDC3A, ELOF1, RPS6, CMPK2, UBXN6, RSRC2, TOMM34,
ZMAT5, COL7A1, GRPEL1, CARS1, KBTBD4, RECQL4, ALCAM, TUFM, NHS, PRR15, HYOU1, MAGI3, CHST12, RBM15, EPB41, TECPR1, ROMO1, CEP85, HSD17B2, PHIP, PCNT, RBM39, ATG13, PLD3, PIR,
UBE2A, CREB5, COMTD1, MLLT3, EEF2K, TGFBR3, ZBTB10, ADGRF1, C7orf25, DMTN, PSME3, BASP1, CCNB2, RPL7A, CD2BP2, SGO1, COMMD6, RABGGTA, AUTS2, BOLA3, EHHADH, SRM, STAG2, PARP12, EFNA1,
DECR1, AGR2, MCM4, CHDH, DNAJC12, DNAJC5, MSRB2, HNRNPUL1, TMEM238, FHL2, SUN1, ARHGAP30, WEE1, NEMP1, STC1, XPC, SAR1B, SPDL1, CCDC77, TMEM115, NCAPG, ATG9A, GCHFR, DHRS11, CNDP2,
MLPH, LSG1, SLC7A5, CAV2, POLR2I, HLA-B, ZNF608, RAB3B, RP2, IDH3A, DHX33, HNRNPA0, ERBB3, CEMIP, PI4K2A, HLA-A, RAB28, FRMD5, CENPQ, TTC39B, PIAS3, UBFD1, ERO1A, BMPR1A, EXOSC5,
RAB4B, BCL2L2, EWSR1, XYLB, KANSL2, SRP19, FAM193B, HSPA14, ACP2, CRLF3, SEC63, TMCC3, ARHGEF5, TIMP1, NOVA2, MAPK14, ABCC5, GBP2, PTGS1, CLIC1, ST6GAL1, PLCD1, DCUN1D1, BLOC1S4, PPP2R5E,
COL6A2, SART3, CCAR2, TRAPPC8, GNAO1, NAP1L4, HSP90AB1, LRTM3, SYNE2, SNX33, CCT2

Link: https://depmap.org/portal/cell_line/G402_SOFT_TISSUE
